Organism: Homo sapiens
Source: Harmonizome dataset CTD Gene-Disease Associations (part 1 of 2)
Set type: disease
Association: gene-disease associations by manual literature curation
Measurement: association by literature curation

Genes (4312):
NEIL1, SCD, MIR34A, INSR, RARRES2, PRDX4, CD36, PRKAA2, PRKAA1, INS, SIRT1, MT-ATP6, AGTR1, SLC12A2, FRK, ADIPOQ, PPARG, FAS, SLC2A4, RELA, MAPK1, AKT1, MAPK3, TGFB1, TNF,
PCK1, CASP3, PPARGC1A, IL1B, IRS1, JUN, LEP, SREBF1, PPARA, BAX, NFE2L2, SOD1, PTGS2, CCND1, NQO1, VCAM1, ICAM1, IGF1, FN1, HIF1A, CASP8, IL6, CAT, NOS2, GSK3B,
G6PC1, IFNG, CAV1, CREB1, APOB, COL1A1, MAPK9, AGT, SERPINE1, HMOX1, NR3C1, MAPK8, NFKBIA, HSPB1, FOS, RAC1, IGF1R, CCN2, CCL2, GSTA2, ACOX1, MMP9, NOS3, MMP2, CEBPB,
STAT3, CDKN1A, PIK3R1, CDKN1B, GSR, ABCA1, BDNF, BCL2, GSTM3, CYP2E1, FOXO1, CPT1A, CYP1A1, CYBA, VEGFA, SPP1, ALB, IL4, GSTP1, HSPA1B, SLC2A2, CEBPA, NCF1, MTOR, FASN,
NFKB1, ATF4, ACTA2, UCP2, NOX4, MYC, CASP9, ACACA, TIMP1, GCLC, ACADM, HMGCR, IL10, PARP1, TFRC, IRS2, ACACB, EDN1, CXCL8, CYP1B1, MT2A, PDK4, HSPA5, ABCG2, ABCC2,
CTNNB1, SOD2, PCNA, TP53, FABP4, VIM, ABCB1, IL2, INHBA, GSTA4, SLC25A20, RXRA, DDIT3, CDK4, TNFSF10, SGK1, LHB, XBP1, GSTM1, EGFR, FSHB, IGFBP1, APP, SLC2A1, HSD11B1,
CXCL2, GPT, CCL3, LDHA, CSRP3, GLUL, SCARB1, SULT1A1, HNF4A, G6PD, TIMP2, SMAD3, ABCC3, CFD, CYBB, GPAM, MSMO1, MPO, UGDH, ANGPT1, GPX1, INSIG1, HSPD1, RB1, HSP90B1,
ALAD, LPL, CYP3A4, GADD45G, CCNE1, CRP, FABP3, HGF, ADIPOR2, EGR1, ACTB, JUNB, CASP7, ANXA3, BAD, CYP27A1, TIMP3, APOE, TLR4, GADD45A, AHR, ANXA2, THBS1, CYP4A11, CLU,
AGER, RETN, NR1H3, ACSL1, DGAT2, STAR, DUSP1, EIF2S1, ABCC1, BCL2L1, ANXA1, MT1A, TH, KLF5, UCP1, F2R, CDH1, GSTA1, ALAS1, CASP4, HMGCS2, FKBP5, LDLR, EIF4EBP1, ESR1,
TPM1, CXCL1, GSTM2, PRKCA, GSTT1, LDHB, IKBKB, PKLR, SPARC, LCN2, MMP1, JAK1, ATP5F1B, GAPDH, IL18, APOA1, GDF15, ENO3, CALR, ATP2A2, BNIP3, IL12B, PDX1, TNFAIP3, CYP7B1,
GJA1, STAT1, CASP6, CYP26A1, PKM, S100A8, ACLY, ITGB1, SQSTM1, FOSL1, IGFBP2, COL1A2, HSP90AA1, POU5F1, ADM, SLC27A2, HMGB2, XIAP, FABP1, ABCC4, CDK1, ASNS, MDM2, DNMT1, NR4A1,
CYCS, ITGAM, TXNIP, KRT8, NFKB2, CCNB2, SLC40A1, EIF2AK3, HSPA1A, IGFBP3, KDR, CAV3, MAP1B, EDNRB, NPY, IL1RN, PRLR, FADS1, PECAM1, ADAMTS1, AQP3, BIRC5, MMP13, CYP1A2, MAP2K1,
SLC20A1, MKI67, PLTP, PLAUR, NR1I3, ELOVL3, GCLM, MIF, TXNRD1, CYP11A1, PPARD, TOP2A, CDC42, NCF2, ATF3, SCNN1A, PSAT1, MAPK14, CD14, CEBPD, HSPA9, HSD17B4, CD44, TGFBR2, XDH,
FABP5, CCNB1, TNFSF11, RUNX2, FASLG, SERPINA6, CTSD, RPS6KB1, MCL1, CYP7A1, TNFRSF10B, HSD11B2, AR, GHR, RHOA, OLR1, NR1I2, PLAU, CHUK, VCL, SMAD2, PIK3R3, TGM2, CCNG1, KLF4,
ELOVL6, PRDX1, SELENOP, G0S2, TSC22D3, CCNA1, NOS1, TXN, ID1, CFLAR, PER1, PDLIM1, RAF1, IGF2, SRXN1, FTL, CITED2, DNAJB9, CXCL10, RXRB, EIF5, FKBP4, ERRFI1, COL3A1, IL1A,
GPX3, LITAF, CFL1, CYP17A1, PNRC1, CROT, BID, TNFRSF1A, CPT2, ME1, BAK1, TNFRSF12A, GSTA3, EGF, ALPL, NDRG1, SOCS3, CCNA2, SLC25A33, BCL6, SLC16A1, CTSH, FAM107A, SPHK1, BMP2,
CCND2, EPHX1, CAPN2, NR1H4, CDK2, SQLE, CYP8B1, TRIB3, PLAT, PTEN, HMGCS1, LEPR, KLF6, ROCK1, ID2, GATA3, JUND, SELP, MYLK, NFIL3, PMAIP1, NPPA, EEF1A1, SERPINH1, ADAM17,
ACADVL, TUBB2A, CAMK2A, ECH1, HRAS, BAG3, MAP2K6, CX3CL1, LIPE, PLD1, AIFM1, CA2, CXCL12, PRKCB, PIK3CA, CCL5, TNFRSF11B, IL24, HMOX2, PRKCD, CP, GPX2, PTK2, GPD2, COL6A3,
SCP2, CXCL5, GCK, ANXA5, DBP, SPC25, VASP, CYP24A1, S100A4, S100A6, EHHADH, GADD45B, FGF21, DECR1, H6PD, HDAC1, CD80, LPIN1, VCAN, POR, GSN, IL2RA, ANGPTL4, ADIPOR1, ATF2,
TGIF1, CCND3, MGST1, ITGA5, MTHFD2, ETS1, ARG2, ITPR1, ACTN1, LIPG, MCM2, FDPS, SRC, FZD2, DHRS3, CDH2, HSPE1, HSP90AB1, GPX4, MAOA, CYP2B6, SELE, IDI1, SLC1A3, HSPA8,
HSPB8, AQP1, TTR, CASP12, FBXO32, LIPC, CFTR, IVNS1ABP, ENO1, CSF2, MAP2, TFAM, GRIA1, E2F1, IL5, BMP4, ARHGAP5, LY6D, JUP, ASPH, ANGPT2, ZBTB16, SULT2A1, FOXO3, MAPT,
BCAT2, PRDX2, IGFBP5, NTRK1, PTHLH, CD68, ATF6, CPT1B, PDGFA, FGF2, S100A9, TF, TNS1, EP300, AKR1D1, ACSL5, EDNRA, GDNF, DDIT4, IER2, DNAJC12, CALCRL, COL4A1, KIT, CCL20,
PDGFRB, SFRP2, CLIC4, ACTG2, MYH10, CLDN1, ANTXR1, RHOBTB1, BZW1, NRAP, RBP1, PER2, IDH1, KRT5, MARCKS, ODC1, PLA2G4A, SERPINA3, ABCD3, MTTP, ALDH2, PDCD4, PTP4A1, PRKCE, TIMM10,
CKS1B, TGM1, ACADL, SLC39A8, TALDO1, RAD51, ALDH3A1, CD86, DPP4, SLC12A3, CYP19A1, GFAP, APAF1, MET, CDC20, PIM1, EPHX2, TAC1, GNA12, ALDH4A1, ITGA2, UCP3, TPI1, CDKN2B, BCL3,
JAK2, TGFA, TFAP2C, SLC22A5, ALDH3A2, NR5A2, F2RL1, ARRDC3, CRAT, DENND2B, PDZD2, HSF1, TGFB3, FTH1, P2RX4, MAP2K2, BIRC2, SLC7A11, FADS2, KCNMA1, MMP10, GHRL, MMD, PTGS1, FGB,
ENPP2, CKB, MAT2A, GPD1, NCOA1, BECN1, BHLHE40, GCG, ECI1, ATP2B1, APOA4, PLIN2, PRL, TNFRSF1B, HSPA4, ALDOA, ITGAV, PSMB6, PMEPA1, SYK, CYP3A5, PPP1R15A, MGP, DUSP4, SLC1A5,
NET1, ST3GAL5, BRCA1, CKM, CREB3L3, LGALS1, NAMPT, NGF, PRKAR2B, SLC15A1, MCM7, FABP6, MYH14, CCL11, HSD17B6, CHPT1, MT-CO2, AREG, RBP4, PGK1, CDKN1C, CRYAB, BMP7, ACP5, F5,
CXCR4, F3, H2AX, HOMER2, GCH1, HMGB1, HSD3B1, SLC2A3, TFF1, GLRX, PTPN1, SESN1, CHI3L1, TAGLN, TK1, FLT1, NEDD9, CHAC1, IFIT1, FOSB, PGD, DSG2, NDUFV1, ENDOG, COL12A1,
RAMP2, CTH, SDC4, TUBB3, EIF2A, MGMT, CYP2C9, SOD3, ABCC6, PAK1, FDFT1, SH3BGRL, UGT1A6, CFB, C3, PLS3, SPON2, GFRA1, GOT2, EGR2, CCL7, LOX, MMP16, CLEC3B, PEX11A,
CAMK4, TUBB2B, ESR2, TUBA1A, AKT2, CD9, CREBBP, SLC37A4, IGFBP4, EIF4EBP2, BMP5, CBS, AK2, PPL, BACH1, TNFAIP2, SKP2, DUSP5, CASP2, SBF2, IL33R, GRB10, PLK4, P4HA1, USP2,
SOCS2, ARG1, CAMK2D, PRSS8, NPR3, NR2F1, HSPH1, GRB2, TGFBR1, CASP1, OGG1, DCLK1, LMCD1, CPS1, GSTO1, HADH, MAOB, ERN1, PMP22, VDAC1, SLC20A2, HIBCH, ACMSD, IGF2R, PSMB8,
HADHB, TNFRSF19, ELOVL5, PDK1, CD38, MT-CO1, DFFA, SLC7A5, BBC3, CYP51A1, DDX27, USP47, KRT18, APEX1, ARNT, PTCH1, CIDEA, GNAI2, NDC80, KNG1, MYH7, GALM, GJA4, EBP, SFTPB,
TNFAIP6, MGLL, DUSP6, NPPB, TLR2, GSTZ1, SCD5, HSD17B7, BMAL1, SLC39A14, DUSP10, NFIX, SERPINB2, MIGA1, BCL2L11, HHIP, MYL1, PIGR, PSME4, TNC, GH1, PAH, HIPK2, NHERF1, KLF9,
CDC25B, ATP1A1, CRH, THRSP, IER3, ITGA1, MYL2, UBE2H, DLK1, ACTC1, ALAS2, S1PR5, AK4, MUC1, PNPLA2, SLC38A4, ACOT7, HSD3B2, CEBPG, SOCS1, LIFR, AFP, LIF, CREM, SLC1A2,
MRPL16, SERTAD4, EEF1A2, CAVIN2, FGL1, CLGN, PHLDA2, ABCG8, KLHL24, ORM1, TGFB2, SLCO2B1, DGAT1, SHC1, TMEM37, ANP32E, TSKU, SULF1, HACL1, UBE2B, CCT6A, CDH5, IRF6, RAB24, TMEM47,
CDCA3, PYGL, EGLN3, ECT2, ACHE, IFRD1, B2M, FBXO30, RORC, LRRFIP1, NME4, TACSTD2, SEMA3C, SPARCL1, FGA, VNN1, SDC2, ALCAM, UBE2C, SLC10A1, MYH6, UGT2B17, HPGD, SDHA, GSTM4,
NUPR1, SNCA, ARIH2, MT1M, LRP8, HDAC4, CCPG1, HSDL2, DIO2, GSS, ZEB1, RORA, SLC2A5, ZFP36, MAP1LC3B, GOT1, DICER1, PHLDA1, ZWINT, NT5E, NES, CLDN4, CYP2C8, CAPN1, IL12A,
RAB15, DNAJB1, GRIN2B, CYB5A, LBP, NRF1, GLS, PGR, RPA2, AGRN, SLC7A7, GPRC5A, ARPC1B, ST3GAL1, FGFR1, BGLAP, CTSB, SP1, CHEK1, CCNE2, SPSB1, NR4A2, PDIA3, RALGAPA1, TM6SF1,
FBN1, COL18A1, ADA, LTA, ATM, NPY1R, ELL2, ETFB, TIMELESS, VWF, RRM1, AGPAT4, LPGAT1, QPRT, GPC1, PDHA1, CAV2, DMBT1, UBB, PGM1, KAT2B, NR1H2, SUCLG1, CXCL3, EFNA1,
ALDH1A1, ACE, STIP1, FBP1, ANXA4, PDIA4, GAS2L3, ACTN2, ADSS1, SBK1, RCN3, SLC15A4, NDUFS2, RPS27A, SPATA20, RAD17, RARB, PFKFB3, ASS1, WFDC2, BSG, RAN, EMP1, UHRF1, BNIP3L,
CENPF, HERPUD1, IDS, SLCO2A1, CNN1, PLA2G2A, HK2, MMP7, SOX9, SMTNL2, HBEGF, TAT, MT1X, EPOR, HDAC2, LY6E, GGPS1, ACAA2, SLC22A7, IFNAR2, NELL2, ABCC5, DNMT3B, PALMD, GPR155,
ROCK2, SLC4A4, SAA3P, LAMA3, IL11, ABCG1, GPNMB, FOSL2, FGF1, RGS2, GRIN1, CD40, DKK1, HAVCR1, AOPEP, PTK2B, ALPI, CHKA, OLFML3, HSD17B10, CALD1, TNFAIP8, GABPA, RBM5, PSMC2,
PRMT1, GREB1, SMC2, REN, IL1R2, FKBP11, PTGIS, CCL22, CCN5, ATG5, MAPK4, MRAP, SUCLA2, MBD2, CLIP4, IL6ST, NUSAP1, MTUS1, TNFRSF21, TRPV1, MARCHF6, MMP12, CSF1, ID3, DLD,
DOCK8, CHCHD10, PCYT1A, MAP3K4, SHISA2, FCGRT, PIM3, MYD88, CDKN2C, BIRC3, DNAJB4, MAP3K5, SPAG5, BRCA2, NR3C2, COL14A1, ABTB2, SEC62, LRP4, MCM5, AGL, MT1E, NUF2, SHH, KYNU,
ZDHHC7, KRT19, DNAJA1, FABP2, SLC6A9, NUCB2, HNF1A, ARPP19, CAMK2G, BAG2, HLA-C, DEFB1, SLC9A3, MYOG, MIR302B, FAM199X, FGG, VLDLR, KIF20A, SLC11A2, CCN1, PSMB9, CPE, EFNB2, FMO5,
ABCB11, CDKN3, CLMN, RFC2, ENTPD1, CENPN, PRPS1, DTNA, CCN4, NRN1, KLF13, HAS2, INSIG2, COL5A1, PAPSS2, MAP2K4, MVP, INHBB, TEK, NFIA, SERPINB1, CDKN2A, BDH2, CTNND1, SARS1,
MLLT11, SMPDL3A, UGT1A1, SLC22A4, NEFH, PDE4B, SYTL5, DLX4, LRP5, CPD, HIBADH, OGN, SIRT2, MACF1, KRT23, TM4SF4, CAMP, MBNL1, COX7B, DECR2, MAP2K3, SERPINE2, NUCLEOLIN, CXCL14, SLC1A4,
MIR21, HES1, DRD1, CCR2, ADORA2A, HBB, PON1, THY1, AMPD3, SMAD4, TPM4, PML, GSTK1, COX6A1, TMEM158, TARDBP, DBT, KITLG, ITPR2, CYP39A1, S100A11, KCNK3, PLOD2, SORD, ECHS1,
QARS, ACOT2, RNASE4, CNR1, N4BP2L1, SMAD6, LSS, ADAMTS5, HOPX, PPP1R3B, RRBP1, ABAT, SPTAN1, POMC, PRDX6, DHCR7, NR1D2, ANTXR2, SLC7A8, MEST, SGK2, SQOR, FAM107B, TNFRSF11A, SLC25A32,
RNF125, MYF5, MICB, OPN3, TMEM106C, ANPEP, UPP1, GRIN2A, REL, GGT1, IFIT3, SPRY4, LIMA1, SAA2, ETFDH, HSPA4L, CISH, EGR3, ETS2, AQP4, NDRG2, NGLY1, KRT6A, MBP, HEG1,
RHOB, FAM110C, TSC22D1, MFAP5, PTTG1, FMO1, VAV3, PRKD3, DKK3, SNX10, H4C16, SDCBP, RHOQ, BLNK, PNPLA3, ITGB2, MMP14, RGS16, CANX, AKAP12, RGCC, HCK, CREG1, SLC13A2, GAB1,
SCPEP1, MMUT, SCNN1G, NFE2L1, PPP3CA, APOC3, RND3, MGST3, BRAF, CD40LG, RACGAP1, ACTA1, KLK3, KLF1, ASH1L, NRG4, PID1, NREP, SLC29A1, ATAD2, MAPK11, RARRES1, COTL1, SLC16A10, ELOVL4,
KLF2, KIF23, ACOT1, MMP3, SDS, MAD2L1, TM7SF2, MYCN, GATM, LGALS8, ACAT2, ETFA, EIF4G2, FDX1, TMT1A, PON2, COL7A1, GDF10, GLI2, DDX17, GBP2, HDAC7, NDUFB4, RPL36, ARHGEF12,
NR2C2, AKAP8, FAM43A, MYH3, THRB, RGS4, TP63, PBK, ACSS2, DSC2, GREM1, STEAP4, LRG1, MEF2A, HBA1, E2F3, CLDN7, HSPB6, TNNC1, UBC, TKT, CBR3, TCF4, MCCC1, OLFML1,
USO1, PIK3C2G, POPDC3, ELL3, SHB, PLIN5, TNNC2, MKNK2, CACNA2D1, HSD17B12, CH25H, OGA, MAP3K7, GPT2, SOX18, ERBB4, THBS2, HTRA2, EPCAM, UGT3A1, UGCG, KIF2C, WEE1, LGALS3, RPS6,
PLA1A, PSMC3, TM4SF1, IFITM3, APLP2, IL13, S100A10, SMAD7, NTS, MPC2, SLC25A24, CD3E, GOLGA2, ARID4B, STRN3, GPCPD1, TSPAN12, ADAMTS2, F2, ERO1A, NID1, DDB2, CSAD, AGR2, FLNB,
ETV5, LIPA, SULT1E1, ARC, PDGFB, TYMS, STC2, FYN, GRB14, H19, CACNA1C, KCNJ8, MAP3K6, RBPMS, BMPR2, SRGN, DLGAP4, MRPL18, MRPL19, PNPO, SSR2, GNA11, CERT1, DEPDC1, PHLDB2,
BCO2, CAPN6, HSD17B2, MME, GABRA1, PDIA6, CASQ1, NMRK1, CDC25C, BOK, NBN, GPAT3, HYOU1, EIF4G1, PRODH, RETSAT, CHORDC1, SLC25A10, PDPK1, PLN, PDE4D, TMPO, TPM3, GSTM5, ERBB3,
ALDOC, DDHD1, MPZL2, SERPINC1, PLIN4, PI4K2B, JADE1, PLG, COX5A, SIRPA, ENTPD5, SERPIND1, CAST, TP53INP1, CEP55, WSB1, CNN3, FOXQ1, FAH, CCL4, BHMT, EZR, RARA, PDK2, NPC2,
PCSK5, AXIN2, C9, NR1D1, THBD, IL17A, GSTT2, USPL1, BTC, SMAD9, SMYD3, TFB1M, HYAL1, MOCS1, DEPTOR, CNOT1, SESN2, SLC34A2, TDO2, PTPN6, ANXA6, SOX2, RAB31, NCOA2, PHGDH,
HP, FGFR3, SLC30A1, JAG1, CALCA, NDC1, ATL2, PPP5C, GALR2, ECI2, CD24, CDH11, LIMK2, DNAJB6, GALNT7, KIF15, PEG3, RPS6KA1, COBL, IFITM1, CSRP2, SORT1, NSDHL, CCNT2, BUB1,
S100B, KEAP1, MT3, RGS5, CCL17, IGFBP7, PLSCR1, SLC7A2, ANKRD1, GAD2, PDE4DIP, GAP43, TRNP1, RNF128, TCEA3, TOB2, GPD1L, ATP8A1, SYVN1, CCDC47, TSPAN4, ITGA4, LAMB3, YWHAG, TCF19,
TRAF2, NQO2, IDH3A, FST, CXCL9, RET, RRM2, BUB1B, FOXP1, MT1G, ARRB2, PSMA1, MYO1B, SHCBP1, TOB1, TLR3, TMPRSS2, RGS17, WNT5B, NMU, LZTFL1, DPEP1, FOXA3, ADAMTS4, SPRY1,
MIR149, UGT1A9, CKAP2, GNB1, FBLN1, PAICS, PHB1, ABCG5, NEUROG1, XPO4, ENPP4, POLR2J, PCBP3, MIR375, RASA3, UBTF, ZMIZ1, MALT1, BCL6B, NEK4, DLG4, ST8SIA4, PALM2AKAP2, SLC12A6, UNG,
SERPINA1, CLK1, ERCC4, SNAI2, AKAP9, CHEK2, CYP2C19, PSMB1, PC, SULF2, PSMA2, PSMA4, UBE2I, MX1, RPS6KA3, FOXA2, CES3, SERPING1, MTR, PLK2, LPCAT3, ADCY9, EPHA4, RAD54B, CRYAA,
MEF2D, WFS1, CD163, RNF13, FGFBP1, PSMB4, RSAD2, PTGER2, PPARGC1B, HLA-F, ADAMTS15, ENOPH1, CMKLR2, RAB11FIP2, GEM, OGDH, GPER1, TNFSF9, BACE1, ATR, AVPR1A, OPA1, DNAJC10, COX15, AIFM2,
KCNB1, NDUFS3, PTER, FAM162A, FRMD4B, SH3BP5, CDV3, GAD1, BCHE, ERCC1, AKR1B10, HTATIP2, TFPI2, SLC6A6, MECP2, NFATC4, RPA3, CHN2, PUS1, CD81, ZFAND5, MPZ, MSI2, PLPP2, RHOBTB3,
GPX7, PNP, MFGE8, CGA, ZFP36L1, TPX2, PPP2CA, FMO3, AKR1B1, PDGFRA, DYNC1I2, RMND1, PRDM16, TCF15, RAB26, GLRA3, DLGAP5, NR2F2, BMP6, TFPI, S1PR1, F11, PSMD8, STBD1, OMD,
ARL4C, PPP1R2, H2BC5, HGD, CXXC5, OSBPL1A, CBFB, PCCA, SELENOM, NRP1, KRAS, COL6A1, ECE1, PPP1R12A, ALDH1A3, OSGIN1, LTB, BTG2, LMNA, MCM6, ADCY6, SLC25A30, MMP11, NEUROD1, ASGR1,
PMVK, CXCL16, SLC2A9, RPL6, DDAH1, FGF9, CENPE, RASD1, AURKA, SLC22A1, MUC5B, ELAC2, SLF1, ABI3BP, G3BP2, FBXL7, MIR222, TANC2, CWC27, NDUFB11, NOTCH1, EEF2, PF4, IKBKG, MAP3K8,
RRAD, COX4I1, MCM10, ALDOB, TNFSF12, CTPS1, PLP1, GNAO1, ANKRD10, SMOC2, TARS1, PAK3, TNIK, DAP3, CBR1, CYB5R3, BIK, CENPA, CEACAM1, AURKB, OXT, MPEG1, MYH11, LPIN2, PDE4A,
KNTC1, IL15, SLC6A12, UBQLN1, PGM3, FNDC3B, IDH2, TRH, YARS1, ACP3, SRPX, ARPC2, ARAF, NGEF, UNKL, NSD3, ACSM5, KANK2, OGFOD1, SRSF4, USP4, CDO1, WNT5A, CIRBP, HADHA,
ACSL4, GNAS, AKR1C3, FZD5, TANK, SLC51B, AGPAT3, PLXNA2, SARDH, LBH, IFITM2, OAS1, MAP1LC3A, BST2, RASSF1, ABCB4, SYP, MRPL15, RREB1, RASGEF1B, FAM171B, RIOK2, CYP4B1, MEF2C, PTX3,
SLC9A1, SART3, PPP3CB, PLA2G12A, SLC4A2, TSLP, UBE2D2, MID1IP1, DDX21, ACTR3, WWTR1, PROM1, ACSL3, AVP, IL1R1, DACT1, GLB1, RABGAP1L, MTHFD1L, NUDT7, PKP2, TRIM16, NPPC, SYNJ2, PTPRG,
SMARCA2, L1CAM, SLC3A2, IRF1, NFKBIZ, NRIP1, ATP5F1A, SPTBN1, ASPM, LCAT, GATA6, IFI16, ACAD8, MRPL24, FN3K, PNPT1, RAB43, IL15RA, MRPL30, PELI2, PIR, ALDH6A1, CGB3, PRC1, MAF,
SFPQ, ITGA6, KPNA2, AOX1, MAP4, SIAH2, EFHD1, IL10RB, CRELD2, PLCE1, TRIB2, MANF, BCR, DAXX, HES6, UGP2, SLCO3A1, CCR3, ELOVL2, ECPAS, SLC38A2, CTSK, SFN, CHAT, DBI,
SNAI1, FGF7, HEXB, XRCC6, INMT, PPAT, BBOX1, ADCY7, UBE2L6, RECK, SULT1C2, SVIL, FXYD5, SET, STX3, TRPV6, HPCAL1, KLF15, IL17RB, NCAPD2, IQGAP2, ALDH9A1, CCNF, CD74, CDK6,
CHST6, SYT7, WDR19, MIR155, PHF3, CERK, TP53BP2, CCL26, TSPAN33, G6PC3, CAB39L, SLC26A11, FMN2, HOMER3, VASH1, DMXL2, L2HGDH, RBM47, RAB38, FKBP2, COL2A1, NEFM, NCOR1, SOX4, CST3,
HDAC3, ABCC9, CDC34, FBP2, HSD17B11, PAPPA, LAMP3, PLAAT3, CACYBP, FBLN2, IMPA2, FNBP1, TRAP1, RBBP8, DLC1, PYCARD, MYL9, GSDME, RIPK2, RPL7, IFI44, HDAC5, BIN1, TFAP2A, ALDH18A1,
RHOU, SLC10A2, GYS2, CA12, FSCN1, PSMC6, DTL, UQCRC2, FCGR2A, GLI1, CTSC, DES, MAFF, PRUNE2, FBXL5, TMX4, LONP2, RPL34, E2F4, NARF, PRR16, MIS18BP1, SPRR2A, CGN, GOLIM4,
NME1, PRKCZ, ZNF552, CYP2F1, FANCI, CHRNA4, DSP, HNRNPK, ABHD4, FADS3, APCDD1L, CAMK2N1, SPRR1A, SOX11, ZEB2, PCK2, PENK, STMN1, GCNT2, NPC1, VPS13D, GAS2L1, OSR1, GLIPR1, IFNB1,
PDHB, NTF3, RICTOR, EMX2, SYNE1, PITPNB, FZD7, PSPC1, ANGPTL6, MMP17, ACADS, GK, RXRG, ABCA3, CDC73, SESTD1, NMNAT1, CRIP1, CORO1B, OSBPL8, SCARB2, BPGM, SEPTIN6, UQCRC1, EIF2B3,
NDUFS1, TLE2, NAV1, GMPR, NLN, PPM1K, PRG4, POU2F1, HSPA6, BDKRB2, SLC25A5, NFIC, EPO, VEGFC, C1S, ADRB3, HLA-B, IL6R, RPS6KA5, IFI30, ANK3, PBX1, H2BC21, IRAK2, ELAVL1,
SLC25A1, GM2A, HAO2, PLCG1, ADRB1, TPD52L2, SREK1, UPF2, ACAD11, SAR1B, NTNG1, FEM1B, NDUFB9, GYS1, AP3D1, RIPOR2, RAB13, HLA-DRA, IL27RA, ORC4, SORBS1, ABL1, DNAJA2, KIF22, PLPP3,
MBL2, GAS6, HSPA2, OPTN, CXADR, SHMT2, FGF10, HIGD1A, FBN2, SLC39A10, DBN1, IVD, DLAT, CDK5, BCL10, CA5B, ITGA10, TGFBI, KLHL11, MIR135B, SFR1, TERT, POC5, MRAS, IL1RAP,
ARL6IP5, PCDH7, ANKRD12, CCL1, APLN, KLK1, ACO1, FXYD6, GRP, TTC39B, GGCX, DMPK, AP3M2, HSF2, AGFG1, NEB, PARM1, STRIP2, QKI, ELMO1, CDK5RAP2, MTF2, SP110, CALM1, SLC23A2,
CTNNA1, MT1F, SHMT1, ESD, LXN, SPON1, IL2RB, ASPA, GDA, KLF10, GRN, DNMT3A, PSMD12, LRP2, BDH1, LCP1, CD8A, LOXL1, DIO3, TES, LAMC1, VTN, SORL1, PLCD4, SMPD2,
DCX, SCX, S100A14, PLXNC1, EYA4, PRKX, CCDC86, SFXN3, DNER, LYSMD2, MEOX1, POLD2, ABHD11, GYG1, SRP72, GUSB, CSF3, SLC22A3, NPM1, LTF, SERPINB5, PHYH, ERCC5, FLNA, PSMD1

Gene set: Glucose Intolerance
Link: http://ctdbase.org/detail.go?type=disease&acc=MESH:D018149
